PD148185
Homo sapiens, Probes & Drugs

Targets (7):
- FFP: biochemical pActivity 4.45
- TGR: biochemical pActivity 6.5
- MAPT (microtubule associated protein tau): biochemical pActivity 5.05
- APOBEC3G (apolipoprotein B mRNA editing enzyme catalytic subunit 3G): biochemical pActivity 4.83
- RORC (RAR related orphan receptor C): biochemical pActivity 4.95
- GAA (alpha glucosidase): biochemical pActivity 4.45
- RTT109: biochemical pActivity 4.8
